LINC02732
Homo sapiens, Enrichr library lncHUB lncRNA Co-Expression

Set type: genes whose expression correlates most with the named gene across public RNA-seq samples
Resource: https://amp.pharm.mssm.edu/lnchub/

Genes (100):
ABCD1 AKR1B1 ALAS1 AMHR2 ANXA5 AP1S2 ARHGEF40 AS3MT ASH2L ATP6V1B2 BIN3 BIRC7 BORCS7-ASMT BTN2A2 C10orf90 CCN3 CD63 CDK2 CEP295NL CHCHD6 CIMIP2B CLCN7 CTSA CYB561A3 CYP11A1
CYP11B1 CYP11B2 CYP17A1 CYP21A2 EGFL8 EMP3 ENTHD1 EXTL1 FAM167B FDX1 FDXR FMN1 FNTB FOXD3 GBA1 GPR137B GPR143 GRAMD1B GSTA3 GYPC HSD3B2 INHA ITPKB JAZF1 LONP1
LURAP1 LZTS1 MAP3K15 MC1R MC2R MCOLN1 MFSD12 MINAR1 MITF MLANA NR5A1 NSG1 OSTM1 PARVB PLBD2 PLEKHO2 PLOD3 PMEL PPT2 PPT2-EGFL8 PRDM7 PSEN2 QPCT RANBP10 RDX
RENBP S100B SCARB1 SDC3 SIRPA SLC24A5 SLC35B4 SLC45A2 SNCA SOAT1 SOX10 SRGAP2 ST3GAL4 STAR TEKTIP1 TMEM229B TPP1 TRPV2 TSPAN10 TYR UCN2 VAT1 WHRN WIPI1 ZNF275
